Set: Upward slant of palpebral fissure
Species: Homo sapiens
Database: Enrichr library DisGeNET
Set type: genes associated with a disease
Resource: https://www.disgenet.org

Genes (123):
SEPTIN9, ADAMTSL2, AHDC1, ALX4, ANKLE2, AP1S1, AP3B1, ARVCF, ASPM, ASXL1, ATAD3A, ATRX, B3GLCT, BUB1B, C2CD3, CCDC22, CD96, CDK13, CDK5RAP2, CDK6, CEP135, CEP152, CEP63, CERT1, CHAMP1,
CHD4, CIT, COMT, CPAP, DEAF1, DLX4, DPYD, DVL1, DVL3, EFTUD2, EHMT1, EIF2AK3, FIG4, FLII, FZD2, GATA1, GP1BB, HBB, HDAC4, HERC1, HIRA, HNRNPU, HSD17B4, IL1RAPL1, IQSEC2,
JAG1, JMJD1C, KANSL1, KDM5C, KIF14, KLHL7, KNL1, LIG4, MAP3K7, MAPRE2, MCPH1, MCTP2, MED13L, MEF2C, MEGF8, MEIS2, MFSD2A, MYCN, NBN, NONO, NSDHL, NXN, PCNT, PEX1, PEX10,
PEX11B, PEX12, PEX13, PEX14, PEX16, PEX19, PEX2, PEX26, PEX3, PEX5, PEX6, PEX7, PGAP3, PHC1, PHF8, PIGA, PIGL, PIGV, PQBP1, PTCH1, PYCR2, RAI1, RDH11, ROR2, RREB1,
SASS6, SEC24C, SETD5, SIN3A, SLC16A2, STIL, TAF13, TBCD, TBX1, TBX6, TCF4, TFAP2A, THOC6, TRIO, UBE2A, UBE3B, UFD1, UQCC2, VAC14, WDR62, WNT5A, XRCC4, ZNF148
